# t-UTP complex

Organism: Rattus norvegicus
Source: Gene Ontology annotations
Aspect: cellular component
Evidence codes: IEA electronic annotation; ISO sequence orthology

A protein complex that forms a subcomplex of the 90S preribosome and is required for the subsequent assembly of the rest of the preribosome. In S. cerevisiae, it is composed of Utp5p, Utp4p, Nan1p, Utp8p, Utp9p, Utp10 and Utp15p.

Genes annotated directly (2):
- Nol11 (nucleolar protein 11): part of, IEA; ISO
- Utp4 (UTP4 small subunit processome component): part of, ISO

Identifier: GO:0034455
Synonyms: Nan1p-containing subcomplex of 90S preribosome
Parent terms: is a nuclear protein-containing complex; part of nucleolus
